GO term: insulin-like growth factor binding
Species: Homo sapiens
Database: Gene Ontology annotations
Description: Binding to an insulin-like growth factor, any member of a group of polypeptides that are structurally homologous to insulin and share many of its biological activities, but are immunologically distinct from it.
Identifier: GO:0005520
Synonyms: IGF binding
Parent terms: is a growth factor binding
Child terms with annotated genes: insulin-like growth factor I binding (13); insulin-like growth factor II binding (8)
Aspect: molecular function
Evidence codes: IBA biological aspect of ancestor; IDA direct assay; IEA electronic annotation; NAS non-traceable author statement; TAS traceable author statement

Genes annotated directly (6):
- IGFALS (insulin like growth factor binding protein acid labile subunit): enables, TAS PMID:1379671; IBA
- IGFBP3 (insulin like growth factor binding protein 3): enables, NAS PMID:12599210; IEA
- IGF2R (insulin like growth factor 2 receptor): enables, IBA; IEA
- CCN2 (cellular communication network factor 2): enables, TAS PMID:9371786
- IGFBP1 (insulin like growth factor binding protein 1): enables, TAS PMID:2454104; IEA
- IGF1R (insulin like growth factor 1 receptor): enables, IDA PMID:1846292; IDA PMID:7679099

Genes annotated directly: enables, IEA (7):
- IGFBPL1 (insulin like growth factor binding protein like 1)
- IGFBP5 (insulin like growth factor binding protein 5)
- IGFBP6 (insulin like growth factor binding protein 6)
- IGFBP2 (insulin like growth factor binding protein 2)
- IGFBP4 (insulin like growth factor binding protein 4)
- IGFBP7 (insulin like growth factor binding protein 7)
- KAZALD1 (Kazal type serine peptidase inhibitor domain 1)

Complexes and other annotated entities (2):
- Insulin-like growth factor 1 receptor complex: enables, IDA PMID:31594955
- INSR-IGF1R, hybrid insulin receptor complex: enables, NAS PMID:35660159

Further genes annotated to more specific terms (6):
ITGAV, LRP2, INSR, ITGB4, ITGB3, ITGA6
